Organism: Homo sapiens
Source: ChEA3 tissue library, adipose
Content: genes co-expressed with the factor in samples of this tissue

Co-expressed genes (300):
PIGK, TIPRL, MINPP1, COPB1, ZBED8L, C6orf120, OAT, EXTL2, TWSG1, TWF1, RWDD4, COPS8, GLO1, RLIG1, TMEM263, YIPF5, ZNF214, C8orf48, MORF4L2, MSL3B, SMIM13, OSTC, SHLD3, WDCP, RARS1,
ZMPSTE24, DNAAF2, ZNF416, HTR7P1, NUDT11, NIPA2, PUS3, NAT1, GSPT2, DSCC1, DDX20, TMEM117, ARF4, CDK7, TCTN3, TCEAL8, DPY19L1, NUFIP1, ALG2, MKRN2, FAF2, CLP1, GPX8, KDELR2, MSANTD4,
MTFR1, GRSF1, CENPS, VTA1, NSF, C14orf119, CLIC4, CNIH1, TRAM1, COPB2, MBLAC2, AAGAB, RDH14, ZUP1, MED20, CCDC43, TMED7, GTF2E1, PRRC1, RPE, PDIA6, FUCA2, C10orf88, COIL, MCU,
CEP15, GTF2F2, C4orf46, FANCF, CISD1, MAGT1, DYNLT2B, SPATA31H1, ZNF229, FKBP7, TXN, THAP1, KBTBD6, GLT8D1, TRIAP1, SSR1, HSBP1, GSKIP, PEX12, ZNF425, NDFIP2, YME1L1, THG1L, ITFG1, ZNF627,
LNP1, ZNF239, BAG2, ARL6, PRMT3, THAP10, INTS13, LRRC42, METAP1, EEF1E1, COMMD8, RFK, TMED10, FAM114A1, SLC1A1, TCEAL1, CCT6A, FKBPL, PRMT6, POGLUT2, DCTD, TXNDC5, PIH1D2, CNOT11, HARBI1,
TMEM14A, GON7, PLRG1, TBPL1, ARL1, BTBD1, FKBP14, TFB1M, C8orf88, FKTN, MINAR1, GTF2H3, CAPZA1, CCNE1, ANKRD13C, MORN2, DESI2, ERLEC1, IL17RB, BZW1, ADPRM, IKBIP, YWHAQ, EPRS1, TMTC3,
ARFGAP3, ELOVL4, LMAN1, SEC23A, SLC30A9, PFDN4, UBTD2, RAB10, FASTKD3, KIAA1586, PRDX4, CALU, NIPSNAP1, DPCD, SRP72, TTC8, SARS1, GPX7, SMARCA1, DEPDC7, PTDSS1, TMEM267, DSTNP2, SMG8, TIGAR,
ALG1, ALDH18A1, UBFD1, IFT57, GTPBP8, DCAF13, CCNG1, ACTR10, SUMF2, BFAR, ZNF112, CCT8, DYNC1LI1, PI4K2B, CAAP1, EIF2S1, GNG12, BBS7, PFN2, YAE1, DHX32, TAF9, DERA, CLDN12, RAB23,
G3BP2, RAB34, RPN2, AASDHPPT, TM2D2, TMEM184C, UTP18, TXNDC9, SRPRB, ZFP69B, EXT2, FAS, MMADHC, TLCD5, TARS1, POPDC3, CFAP300, RRAS2, FAM171B, MRPS35, NIP7, ZBTB9, SEC31A, GSR, C5orf15,
HSPA13, GSTA4, TMED2, SLC35B2, REXO2, DDOST, SSR3, SDAD1P1, AP1S1, ARMCX2, C1GALT1C1, CISD2, CPSF3, POLR2B, RARS2, BEX3, STRAP, ABCE1, DENR, RAB3GAP1, SERP2, DCPH1, ARSJ, MRPL13, TXNDC15,
EID2, IER3IP1, POLR3G, ALG5, RAD54B, RPP40, MTPN, DEGS1, AL022067.1, MAP3K7, TMCO1, CAND1, ADAM9, CASP3, WASF1, SYNC, AP1AR, ELMOD2, OGFOD1, TUSC3, BLOC1S4, SEC61A1, RAB32, NANP, POLR2M,
ADO, CHST10, DCLRE1A, TPST1, CROT, TIMM17A, AASDH, TFB2M, PIGN, ORC5, PARPBP, RPL32P29, LRRC8D, TBL2, EID2B, ENOPH1, MSANTD3, FEZ1, TRIM61, EIF2S2, ZW10, STT3B, TOR1A, APTX, GPC6

Transcription factor: ZNF287 (zinc finger protein 287)
